# PMC2888474__F2

Organism: Homo sapiens
Source: Harmonizome dataset PFOCR Pathway Figure Associations 2023
Set type: pathway

Genetic Alterations in Glioblastoma Occur Frequently in 3 Cellular Signaling Pathways (Pathway Figure Optical Character Recognition, )

Genes (16):
CCND2, CDK4, CDK6, CDKN2A, CDKN2B, CDKN2C, EGFR, ERBB2, MDM2, MDM4, MET, NF1, PDGFRA, PTEN, RB1, TP53

Study: PMC2888474
Link: https://pfocr.wikipathways.org/figures/PMC2888474__F2.html
